Organism: Xenopus tropicalis
Source: Alliance of Genome Resources disease annotations
Evidence codes: IEA electronic annotation

Associated genes (6):
- eif6 (eukaryotic translation initiation factor 6): implicated via orthology, IEA based on TIF6 (Sce)
- rpl3 (ribosomal protein L3): implicated via orthology, IEA based on rpl3 (Dre)
- pes1 (pescadillo ribosomal biogenesis factor 1): implicated via orthology, IEA based on pes1 (Dre)
- sbds (SBDS ribosome assembly guanine nucleotide exchange factor): implicated via orthology, IEA based on SBDS (Hsa); IEA based on SBDS (Hsa), SDO1 (Sce), Sbds (Dme), Sbds (Mmu), sbds (Dre)
- srp54 (signal recognition particle 54kDa): implicated via orthology, IEA based on srp54 (Dre)
- efl1 (elongation factor like GTPase 1): implicated via orthology, IEA based on EFL1 (Hsa), RIA1 (Sce)

Disease: Shwachman-Diamond syndrome
A syndrome characterized by exocrine pancreatic insufficiency, bone marrow failure and skeletal abnormalities.
Identifier: DOID:0060479
Synonyms: congenital lipomatosis of pancreas; metaphyseal chondrodysplasia, Shwachman type; pancreatic insufficiency and bone marrow dysfunction; SDS; SDS1; Shwachman-Bodian-Diamond syndrome
Parent terms: is a metaphyseal dysplasia; is a exocrine pancreatic insufficiency; is a lipomatosis; is a Congenital Bone Marrow Failure Syndromes
